GO term: catalytic activity
Species: Macaca mulatta
Database: Gene Ontology annotations
Description: Catalysis of a biochemical reaction at physiological temperatures. In biologically catalyzed reactions, the reactants are known as substrates, and the catalysts are naturally occurring macromolecular substances known as enzymes. Enzymes possess specific binding sites for substrates, and are usually composed wholly or largely of protein, but RNA that has catalytic activity (ribozyme) is often also regarded as enzymatic.
Identifier: GO:0003824
Synonyms: enzyme activity
Parent terms: is a molecular_function
Child terms with annotated genes: cyclase activity (22); oxidoreductase activity (697); transferase activity (2176); hydrolase activity (2303); lyase activity (181); isomerase activity (408); ligase activity (209); demethylase activity (45); peptidoglycan muralytic activity (14); catalytic activity, acting on a protein (2274); catalytic activity, acting on a nucleic acid (647); deacylase activity (74); non-ribosomal peptide synthetase activity (1)
Aspect: molecular function
Further genes annotated only to more specific terms: 5295
Evidence codes: IEA electronic annotation

Genes annotated directly: enables, IEA (207):
HMGCLL1, ECHS1, RNGTT, PFKFB2, RTCA, LOC705256, SCAMP5, MDH1, DHX37, SUCLA2, DNASE1L1, MDH1B, MUTYH, RAD54L2, TDP2, RCL1, LOC704637, LDHAL6A, FLAD1, GBE1, SUGCT, PLD4, EXO1, GATB, ADSL,
ERCC5, PCYT1B, APTX, LYZ, LGSN, NMNAT3, HINT2, LOC698176, A0A5F7ZTT7, APEX1, FH, PPCDC, CRPPA, GNPAT, LDHC, C1QTNF3, GLUL, FNTB, D2HGDH, TP53RK, PCYT1A, ALDH18A1, DEGS2, LOC698764, MOXD1,
PBLD, RSAD2, CPT1C, LDHA, GEN1, RSAD1, CKM, MPG, ANGEL2, EPHX4, ECH1, PLD6, SMPD2, SUCLG1, ENOSF1, PNP, PFKFB4, UPP2, NMNAT1, AGPS, MTARC2, DEGS1, HINT3, IMPDH1, GMPR,
SMPD3, LOC114669773, EPHX2, ASL, NAGA, CKB, BCAT1, PLD5, BCAT2, MOCS1, ALDH1L1, ASMT, UEVLD, MTHFD2L, PLD3, DBH, RIOK2, ODC1, CDKAL1, FTCD, PHYH, LOC114669858, ANGEL1, NTHL1, PLD1,
HMGCL, ABHD6, CLYBL, A0A5F7ZWL7, AMY2B, APEX2, AZIN2, LDHD, EPHX3, AMACR, PAM, RIOK1, RIOK3, SPO11, ACLY, F7H566, GCLC, SRM, MTARC1, MMUT, MTHFD2, TGM3, LOC693706, LDHB, LDHAL6B,
OGG1, PC, NEIL2, CNOT6, HINT1, ABHD8, FHIT, FEN1, PLD2, ECHDC1, AZIN1, RBP1, PFKFB1, GOT1, MTAP, GOT2, MEST, QRSL1, GMPR2, NMNAT2, EHHADH, LIAS, ABHD11, HACL2, IMPDH2,
PGGHG, MBD4, LOC703026, HPGDS, GSTZ1, PFKFB3, CNOT6L, DNASE1, AUH, CKMT2, HADHA, ELP3, HNRNPL, NEIL1, TAT, GLA, DNASE1L2, LOC713027, SLFN11, CDK5RAP1, A0A5F8A282, ALDH1L2, ACSBG2, COASY, MDH2,
SUCLG2, OPLAH, HACL1, MTHFD1, NOCT, HAL, DNASE1L3, FAH, MOCOS, UPP1, USP15, A0A5F8AC01, A0A1D5QW44, CAPN3, EPHX1, ECHDC2, MTFMT, PDE12, LYZL6, PGS1, QTGAL, LOC696854, MGMT, PGGT1B, ECI1,
PCYT2, MYO5A, METTL13, A0A5F7ZCS3, RABGGTB, FAHD1, EEPD1
